Malignant Epithelioma
Homo sapiens, Harmonizome dataset DisGeNET Gene-Disease Associations

Link: https://www.disgenet.org/browser/0/1/0/C0553707
Set type: disease
Association: gene-disease associations curated from genetic association studies
Measurement: genetic association by data aggregation from genome-wide association and other genetic association studies

Genes (17):
SCD, PRKAR1A, HPGD, RAP2B, HIF1A, IFNA1, CXADR, ARR3, IFNA13, TFPI, MMP2, IL17C, TRIM13, CASR, NR1I3, SPG7, EPCAM
